microRNA set: endoplasmic reticulum localization (GO:0051643)
Species: Mus musculus
Database: miEAA, GO Annotations indirect mature

microRNAs (9):
mmu-miR-181a-5p, mmu-miR-3473a, mmu-miR-185-5p, mmu-miR-882, mmu-miR-758-3p, mmu-miR-9-5p, mmu-miR-15a-5p, mmu-miR-340-5p, mmu-miR-741-3p
